Phenotype: enteric smooth muscle cell differentiation
Species: Danio rerio
Database: ZFIN single-gene phenotypes, by affected structure or process
Description: The process in which a relatively unspecialized cell acquires specialized features of a smooth muscle cell of the intestine.
Identifier: GO:0035645
Synonyms: intestinal smooth muscle cell differentiation
Parent terms: is a smooth muscle cell differentiation; part of digestive tract development
Aspect: biological process

Genes whose perturbation gives this phenotype (2):
- bmp2b (bone morphogenetic protein 2b): (disrupted) WT + MO5-bmp2b ZDB-PUB-191219-8
- mab21l2 (mab-21-like 2): (process quality) mab21l2<au10/au10> ZDB-PUB-180331-4; (process quality) WT + MO1-mab21l2 + MO4-tp53 ZDB-PUB-180331-4
